Gene list: Ca-dependent events
Species: Homo sapiens
Database: Harmonizome dataset Reactome Pathways 2024
Link: https://reactome.org/PathwayBrowser/#/R-HSA-111996
Set type: pathway
Association: protein-pathway associations from curated pathways
Measurement: association by literature curation

Genes (37):
ADCY9, KPNA2, CAMK2D, CAMK2G, PDE1C, ADCY1, CALM1, PRKAR1B, PDE1B, ADCY4, PRKX, CAMKK2, PRKACG, CAMK4, CREB1, ADCY2, PRKACA, PRKAR2A, PLA2G4A, PRKAR2B, CAMK2B, ADCY5, PRKCG, PRKCA, MAPK1,
ADCY8, PRKAR1A, GRK2, NBEA, ADCY3, PDE1A, ADCY7, ADCY6, PRKACB, CAMK2A, PRKCD, CAMKK1
